disruption of cells of other organism involved in symbiotic interaction
Homo sapiens, Harmonizome dataset GO Biological Process Annotations

A process in which an organism has a negative effect on the functioning of the second organism's cells, where the two organisms are in a symbiotic interaction. (Gene Ontology, GO_0051818)

Link: http://amigo.geneontology.org/amigo/term/GO:0051818
Set type: biological process
Association: gene-biological process associations from curated gene annotations
Measurement: association by literature curation

Genes (9):
ALB, C9, CAMP, CTSG, ELANE, MBL2, NCF1, TREM1, TUSC2
